GO term: chondrocyte proliferation
Species: Rattus norvegicus
Database: Gene Ontology annotations
Description: The multiplication or reproduction of chondrocytes by cell division, resulting in the expansion of their population. A chondrocyte is a polymorphic cell that forms cartilage.
Identifier: GO:0035988
Synonyms: cartilage cell proliferation; chondrocyte cell proliferation
Parent terms: is a cell population proliferation
Aspect: biological process
Evidence codes: IEA electronic annotation; IMP mutant phenotype; ISO sequence orthology; ISS sequence or structural similarity

Genes annotated directly (8):
- Ddr2 (discoidin domain receptor tyrosine kinase 2): involved in, IEA; ISO
- Golgb1 (golgin B1): involved in, IMP PMID:21851869
- Grn (granulin precursor): involved in, IMP PMID:17307734
- Hmga2 (high mobility group AT-hook 2): involved in, ISS; IEA; ISO
- Mustn1 (musculoskeletal, embryonic nuclear protein 1): involved in, IEA
- Npr2 (natriuretic peptide receptor 2): involved in, ISO
- Slc26a2 (solute carrier family 26 member 2): involved in, ISS; IEA; ISO
- Stc1 (stanniocalcin 1): involved in, IEA; ISO

Genes annotated directly: acts upstream of or within, ISO (10):
Col9a1 Ext1 Ccn2 Mmp16 Mmp14 Gusb Comp Ihh Fosl2 Errfi1
